hsa-miR-33a-5p
Homo sapiens, ENCORI (starBase), predicted sites supported by Argonaute CLIP-seq

Targets (1620):
MRPS30 MED17 USP6 PHLPP2 VCPIP1 ZNF721 SBF2 SASH1 ABI2 REV1 KCNK1 NRXN3 CHSY1 TLE4 AC068896.1 MBTPS1 USP12 FGF12 SEPTIN7 PCDHA13 ELMOD1 ZDHHC21 SPIN4 MIB1 PCMTD1
INSM1 IVNS1ABP TSC22D3 PABPC3 MBIP PTP4A1 MKLN1 COL4A1 DPY19L1 TRIR AUTS2 PRNP RBBP5 FBXO10 RAB8A KPNA5 CSDE1 TMEM127 ATL2 SLC1A1 METRNL NFIA COXFA4 AQP3 PURA
DCLK1 SERPINE1 ZNF502 POLR1B MACF1 KPNA4 PRKCB MAT2B CILP GPX7 HIPK2 AGTPBP1 PCNX1 PGRMC1 ZFYVE21 ARHGAP29 SP3 OAS3 BRD1 NRXN1 MTPN NUTF2 SH3PXD2A FER AFF4
TSG101 CCND3 CDC37L1 MAP4K4 MAP4K5 RAB14 KIF1B PTPN1 ARFIP2 PTAR1 PALM2AKAP2 WDR47 FBXO28 ZSCAN18 TBC1D15 TMEM170B PABIR2 ADD1 PCDHA11 CRY2 ACOX1 KIFAP3 SETX MID1 TP53INP1
NEO1 TFPI GIPC1 BHLHE40 AL513165.2 SREK1 SGCB RCN1 SELENOF TPT1 AC022415.2 ZMYND8 PABPC1 GTF3C4 DNAJC11 SMIM30 MAVS DCBLD2 PPTC7 MBD1 CTDSPL2 VGLL3 CCND1 BASP1 ITGAV
SLC10A7 TNFRSF21 ZNF844 SRPK2 ZKSCAN1 CAAP1 DNMBP ANKRD50 SRSF7 CREG2 RARB SIK1 EXOC4 NAAA NAB1 TNIK FAM107A FAM53C RGMA PODXL KDR KHDC4 BCL2L2-PABPN1 KDM1B SGMS1
RB1CC1 ACTG1 MTNAP1 ETS2 ZHX1 ADRA2A HIF1A MORF4L2 FOXP4 PSAT1 FAM78A ZBTB1 LSS KRAS ALG11 BBX SSR1 PCDHA6 TPD52 PPP4R4 CAPZA1 ZNF384 TMEM178B ADAR VPS35
ZFHX4 MAP3K9 POU3F2 RASA1 EPHA3 MARCHF5 WEE1 WWC1 MREG TMEM65 PAPOLA TMX3 MAP3K20 CLSPN SLC30A1 DUSP1 RLIM FANCM ZNF605 PHF6 EN2 MRPL37 TNFSF10 RNF141 RPL5
PRELID3B MYCBP2 ATP9A SCOC HAGH FRMD6 ZFP36 PAQR3 PDIK1L FUT9 COL6A3 TBL1XR1 RCAN1 FBXL16 ILRUN NOL4L ABHD2 LAMA4 DUSP6 CADM1 SOX9 PTEN FGL2 ATP2A2 LNPK
HAND1 TRIQK SLC25A36 RMND5A CDR2 DCAF8 SMC1A EXOC1 NPLOC4 E2F3 NDUFA10 HSPB8 CBR4 PCDHA1 NCOA2 PSD3 RTN4 GNS LANCL1 LCA5 NEMP2 INVS LMNB1 USP46 CDC14A
PRAG1 CASK SNX25 ZNF24 PSMD1 SLK CCDC170 RFK FIGN SYN2 SRGAP1 LARP4B CLNS1A KCTD16 AGPAT4 TMEM59 LIN9 MAP3K2 HSPA2 NONO ZRANB2 NUP58 SEC63 PLN CDYL
ACAP2 PTPRF CTNNB1 USP38 ST13 TNS1 TLCD3A KLF9 FAM43A VCL SLITRK5 CTBP1 C11orf58 TACC1 LHFPL2 MARCKS RBFOX2 FAM168B MAP4K3 MBTD1 CALD1 RHOU NSD2 MBD6 XPO1
FHL1 DPPA4 TOMM5 GSTA4 ZFR LDHA EPDR1 NUP160 AGPAT3 PVR NCALD ZNF333 PIP4K2B COMT MMACHC DYRK1A HYCC2 LRRFIP1 SCAMP1 SULF2 RAC1 REV3L ADSS2 CASC3 TSC22D2
ANKRD52 BMP2K RNF128 TRAK1 ZNF91 ZBTB6 SKIL MCM2 MRPL19 PCDHA12 RLIG1 ERH SCARB2 EIF4G2 LAMP2 SCG3 LTAP1 SRD5A3 PPP2R5E TXLNA RTN3 MZT1 SPAST HIP1R ADORA2B
PRR15 PATJ GNAQ TRPS1 UBE2N MAPK1IP1L LMO7 RBPJ MPEG1 ITGB8 ERAP1 NNT LRRC19 SMG1 MGAT5 PCDHAC2 KITLG PYGO1 KHNYN DCP2 SLC12A5 LITAF USP31 ZNHIT1 SAMD4A
CELF2 PTGFRN DSC3 TET2 RMI2 FBN1 CKAP5 JAG1 SLC1A4 ZNF92 SIKE1 KANSL1 EIF3E YES1 TMEM184C PCBP2 MYO5C JKAMP SIRT6 CPED1 CLCF1 SMS NCOA3 PCNX4 ZBTB18
NARS1 PGM1 PPP6R2 MRI1 AC097634.4 BIRC6 USP9X AC008770.4 ZNF624 ZNF281 SSR2 PPP1R12A TPM3 NISCH DEF8 TNFRSF10D IGFBP5 LAMP1 EIF5B PLLP WBP2 DEPP1 TCF12 ZNF217 EEF1AKMT2
DRAM1 PANK3 ENC1 FMNL2 TGFBR1 CSNK2A1 APPBP2 LIG4 PGM3 GPD2 MED13L C5 XBP1 HPCAL1 ITGB1 ENOX2 MEAK7 SNRPB SLC1A2 TRIP13 YWHAH GTF2E2 UBXN7 AHRR CILK1
GTF2H3 CNOT11 UBXN4 EP400 USF2 LRRC14 CHRNA2 NPTX1 AJUBA CHTF8 PTPN22 FAM222B EFR3A BCL11A CNIH1 ITPRIPL2 ABCD3 SNRK ELF1 RTN1 PJA2 EPB41 PITPNB SKA2 PPARA
MLLT10 WTAP PPT1 WDR3 HACD2 CYRIB SEL1L TENT5C TBL1X STK38 NIPBL TSC1 SORT1 PCDHAC1 PCNA USB1 PAPOLG AC021087.5 OLFM3 HELLS SDHAF2 GLRX3 SCARA3 COPG1 BTLA
USP32 SMAD5 FZD5 EPHA5 SLC6A15 TFPI2 DENND5B NFAT5 PTPN13 AC025165.3 CTDSP2 TPMT CUL4B DNAJC7 DEGS1 GNG12 DCUN1D5 FMNL3 TGOLN2 FOXP1 CHD9 FAM3C MFAP3 PCDHA5 PPID
ATG12 IRAK2 CAMK2D VCAN SH3TC1 MORF4L1 HEXIM1 WBP1L RORB RTL6 TCP1 ROCK2 TCEAL4 TSPAN7 FUT4 MAP1B TMEM97 ZNRF3 ITPRIP BNIP2 BSN SNX9 GDNF MYCT1 CDK16
ICE1 KIAA1549L MRPS16 CHD1 MGAT4A CD74 SFXN5 FGFR2 ZNF622 SLC38A2 GLUD1 LRRK2 RALGAPB TTC4 PDPN ZXDC IGF1R CDC50A MTERF3 STT3B FAT1 AL049650.1 BTBD10 UNC119B YTHDF3
LMBR1 UBL3 PRXL2B UBE2C STXBP4 TNKS2 MKRN2 LYRM2 TNFRSF11B CPEB2 HNRNPA3 CCAR1 ARSK ZNF148 GNPDA2 EDN1 SGPP1 KIF23 GASK1B CANX ABCA1 MAP9 SATB1 STARD4 PHACTR2
BAHCC1 TSKU SMARCAD1 SFPQ MTHFD2 RAB21 UNKL BRD10 FLT1 ATP11C TRIM9 TRIP12 OLA1 BBS7 FKTN ZIC2 IRF2BP2 STAT6 CORO1C CLDN12 SUMO1 SH3BP5 SMIM13 OPN3 LBR
G3BP1 ZNF664 NEBL FBN2 VPS13C CNOT6 PPP1R3C NHLRC2 CD59 SCAMP5 KLHL9 LLGL2 SLC44A1 CMIP SENP1 AKAP11 TNFRSF8 ATP2B1 ASB1 CSMD1 OPA1 STARD7 ANKFY1 ROBO2 SOS1
KIAA1958 FREM2 S1PR1 UTP14C ABHD13 CACYBP LPP PSME3IP1 IER5 YAP1 CIRBP NT5C3A SLC30A4 EML4 TMEM178A AC023055.1 UBE2V2 TNRC6C LIN52 NPAT GMFB LIMA1 IRS2 CCN1 ETNK1
LRRC8B ZMAT3 PEAK1 SMAD7 LRRC8D GHITM PPP1R3B HNRNPC BSDC1 ZBTB11 AGO1 ESRRG ARHGAP18 RNF217 PLEKHA5 JMJD8 FERMT2 ALDH1A2 SPOPL HMX3 ITCH CCDC88A NEFL DENR RDX
GREM1 IQGAP1 TENM1 NDRG3 ABL2 AIDA AGT SV2B PNRC1 PPME1 COMMD9 PI4K2B RHOB ZNF587 HBS1L CLGN TTN MPDZ ZCCHC14 PRKD1 NPY1R TIAL1 SPART TOMM20 INTS9
PRKACB SHANK2 SNTB2 FST ESCO1 RNF103 HTATSF1 ITPR1 CD93 DFFA GXYLT1 TM9SF3 MGAT4B APOL2 MTSS1 ACTB RNF19A ECHDC1 MECOM FBXO30 CS LIN28B SCRN1 ANAPC16 SEPTIN11
RFTN1 KLHL15 RASSF8 SRRM2 SHTN1 ACTL6A ADAM9 TMEM248 SLC22A5 PRKAA1 GRIN2A TMEM9B NUDT5 ENDOD1 RBM25 MAPK10 BMPR2 SPIN1 PURB CAPRIN1 HOXD11 MATR3 ATP1B1 SGCE IPO7
RUFY2 TXLNG ZNF544 IQSEC2 TMEM258 ACLY TFAP2A RBPMS2 NOM1 LCOR NPM1 NAGK CACNA2D1 MIEF1 KCNQ5 UBE2W TRAM1 SOCS5 ANKRD1 TRIO ZC3H12C PAIP2B CCDC71L ARHGAP31 KIF26A
TMA16 SLC35D2 GLS SHCBP1 SH2B3 AP001273.2 OSBPL11 IPMK FMR1 NUFIP2 MPC2 CKAP4 SLC35B4 IFFO2 SELENOT NPC1 PLEKHB2 ARL4A SLC71A1 GLE1 ACTR2 NRAS MGA WWC2 JPT2
PIGK ARL6IP1 OPCML GDI2 RPS6KC1 SLC37A3 MGRN1 EXOC2 SCML2 RREB1 VPS50 ASAP2 TTC24 CPEB4 SERPINE2 AICDA EDEM3 CROT PSMD2 CELF1 CDK2AP1 DST SLC5A3 TET3 ENTPD4
MYO10 SKIDA1 CCND2 ZIC5 CCDC6 PCM1 LCP1 POFUT1 CHD7 STRN AL138752.2 PCDHA3 EZH2 EEIG2 STYX GPATCH2L LRATD1 UBR5 ITM2C XIAP MEGF10 ACSL4 NTN4 CUL3 CSNK1D
CALU SPAG7 CSRNP3 CDR2L ARK2N TM4SF1 CSNK1G3 PPIA CDC25A CCNYL1 CTNNA1 NUDT21 ARHGAP32 PTCD3 RRAGA MSANTD4 GIGYF1 UQCRC2 ABHD10 CBLL1 GAS1 RGS5 WASF1 WDR20 UBAP2L
BAHD1 CREM STK17B MAB21L1 C1S BIRC5 FTO ARK2C TFRC FBXO34 IGFBP1 COMMD8 SRSF1 PIK3C2A RSPRY1 CDK6 SET C1QB MLXIP PCDH18 ARID5B PARP14 SULT4A1 PSMC4 PLPP5
PPP1R14C DARS2 DMXL1 MIER1 WNT5A SNAI2 NFATC3 TXNL1 CNOT1 NSD3 ESD ITGA6 LYRM7 CPSF2 TWIST1 TMPO SLC12A6 ACSL3 SDF4 LGALSL THAP1 ADO LEMD3 WDR72 EID2B
PCDHA10 C9orf78 HOXA9 SLC35E1 SIX4 CD2AP NCK1 ZBTB5 PICALM TMED5 ERLIN2 HMGB2 RALB VPS36 LIMCH1 FBXO11 LEPROT ACYP1 CDS2 IFI44 ZNF264 RAB7A GALNT10 ZNF791 ITGA11
ADCY9 CAT PGRMC2 SHLD2 NPC2 OTUD1 ATP6V0E1 MLLT3 HECW2 FAM114A1 CREBBP CPE FOXJ3 TCF4 ARL5B ARPC2 WBP4 NCOA7 PTTG1IP COX7A2L SF3B1 RIF1 CDCA3 POGZ NOTCH2
PMEPA1 CCDC117 NELL2 SPINK5 TGFBI CERS2 AFF3 NRCAM SYT13 SYNJ2 FRS2 ARCN1 REXO4 PRKAB2 LAMC1 MBNL3 STEAP4 RABGAP1L SCAP CTSB NDRG1 PIM3 HAS2 FGFR1OP2 FSTL1
KLHL5 RO60 GABRB2 MRPL49 ERBIN TENT2 CEBPA SEC62 CLTC F2RL1 DDX21 CEMIP DCAF6 PERP STK24 FHIP2A HOXA10 OTULIN RBAK KDELR2 BATF GOLGA8A ELF2 MBOAT2 OSBPL2
PCK1 GABRA4 RRP1B KIF5A PIK3R1 B3GLCT NAP1L1 METTL9 UQCR11 SKIC3 HSP90AA1 SATB2 CEP164 DDX5 AC004593.2 BAG2 SARNP ZEB2 DLC1 OXCT1 PACSIN1 ALG2 NR4A2 ZDHHC5 CSGALNACT1
TAF8 BTBD2 MME FXR1 ZNF12 ESYT2 CDC42 PDE12 RAB11FIP2 CHN2 NKTR ARRDC4 AGPAT5 GCC2 SLC6A1 NCEH1 STON1 STRN3 TNFAIP3 CALCRL CDON RNF11 TMED4 COMMD6 PDCD6-AHRR
CX3CL1 CAND1 ATP5F1A NUDCD3 AC064824.1 SBNO1 TXNDC5 CCNG1 PTCH1 FBXO21 ABLIM1 ZNF227 TWF1 ARHGAP5 CRKL IPO8 STX6 RBM33 UBE2I NDFIP1 SEPTIN9 RECQL4 GOLM2 STC2 NAGA
SPPL3 FLVCR1 QRSL1 ALG6 ESM1 RIC1 CCT2 NBN CASD1 YWHAB RBM20 SEMA3A MAPK6 SAP18 RPS6KB1 NPTN RUNX1 RECK LOX CALM1 HDAC4 CHST15 SYNCRIP SLC7A11 BCL10
CLCN3 MSANTD3 PIM1 MAP3K21 EPHA7 CLASP1 SYNPO SLC2A13 FAM76B AHCYL1 SLC4A10 UNC80 IGDCC3 MTDH CENPF TBR1 ZFP91 PRKCE UHMK1 PCMTD2 UBE4A ABCE1 PPIC COPS2 RIC3
PPP1CC MSRB3 MIMS1 GK5 FNDC3B RBSN BLOC1S5-TXNDC5 SHISA5 AL160269.1 NEDD4 SGMS2 BACH1 RSRC2 RBL2 NRBF2 ZNF141 TMED7 SLC35D4 CTNNA2 ZMYM4 PRPF4 PTGR3 EIF1AX BUB3 ZNF236
ABI3BP ZBTB8A NMT1 PDCD6IP ADI1 STX12 MROH7-TTC4 RDH11 SETD7 DNAJC10 DICER1 COX10 UBR1 KMT2D CTNND2 NAP1L3 CCT3 RND3 LRCH2 GNG7 HIPK1 BTBD3 SLC38A1 GBP1 VTI1B
FAM81A LMAN1 ARL4C ZNF527 HOXD10 ZFP36L1 SYT11 SLC35D1 RC3H1 TMED2 ENPP2 FBXL3 PDCD6 KCNJ2 SECISBP2L SEPTIN8 CDK13 LUC7L3 SH3GLB1 PIP4P2 PPP3CA PRKCI IRS1 TRAM2 CLPX
ITM2A IQCK RUBCNL ZNF268 TANC2 THBS1 MRPL42 RHOBTB1 CREB1 GNAI3 FBXL2 CCL2 ANK3 FDFT1 USP22 PARD6B ESCO2 PTBP3 FAM120A PDE3B ATL3 IGF2BP3 SLC16A1 CARD19 NECAB1
CREBRF RIN2 TDG ATP11B IL2RB PNP KMT2A KMT2C OAT PSMF1 AKT1 REEP4 SP1 HMGCR SHOC2 ATP6V1G1 ZSWIM6 FECH TRAF3 HSD17B12 CDH13 HADHB MSN CERS6 SCAF11
E2F7 HOPX WDR77 RAD23B ZNF292 RAPGEF2 RRP15 RAP2A SORBS1 FAM135A SH3BGRL3 MAP3K7 CNOT4 PHF20L1 VOPP1 ALCAM CPT1A TRPC3 FGFRL1 PABPN1 EEA1 STXBP1 ZFYVE16 C4orf46 TBC1D5
EIF4A2 IMPA2 EIF2S2 LGR4 SCML1 UBE2H SEMA7A ZNF675 SNX3 ERI1 RAB31 SPARCL1 TTL PKN2 PRKAA2 NRP2 HPRT1 CMPK1 RAPGEF5 CEP350 DEPDC1 PLIN3 LATS1 ERRFI1 HBEGF
OTUD4 OXSM TMEM33 GRIA3 SAMD8 SRSF2 PCDHA4 NAA30 ASXL2 PROX1 APOOL CDC73 STAU1 BTBD8 GRIK2 GFM1 TPM1 PDE4D TUBGCP3 RANBP9 TNR SPRY1 NRIP1 GNA13 TES
SERINC3 DDX3X PLCXD3 IKZF5 TRIM35 RAP1GDS1 ONECUT2 RNF138 LPGAT1 LMO3 NF1 EDEM1 ZSCAN25 NPAS2 NFYC DLG4 NXPE3 ROBO1 CADM2 HEG1 SMCHD1 KDM7A ZNF398 TENT5A MMP16
ST3GAL2 PHF20 MANEA HOMER1 ARHGEF7 AXL CPD TAOK1 SLC7A5 ANK2 RSBN1 XRN1 ARHGAP35 REEP5 VSTM2B MRS2 DYNC1LI2 AZIN1 MAZ SNRPN OSBPL1A CNTNAP1 TMX4 SEPHS2 ZDHHC9
CLIC4 HSPA9 PNMA1 TPRG1L ZMIZ1 AL049844.1 SETD5 MAPK14 CGGBP1 PREPL GRIA2 UVRAG NUP50 SKP1 DERPC GNAI1 LRIF1 NIPA1 IGF2BP1 ARID4B PATL1 SOWAHC KATNAL1 TLN1 LIN7C
GOPC PI15 PCDHA7 PKP4 ASAP1 AMOTL1 CKS2 SNX16 SYT1 SLC39A14 CCDC28A PSMD7 MAF AC118553.2 MED14 DDI2 BOD1L1 PCDHA8 LYPLA1 ANKS1B GRPEL1 ELAPOR2 TSFM DDX17 RANBP1
GDAP1 SEC24B SV2A GPAM EMCN MEX3C ARPC1B ADGRL2 NID2 EBPL QKI MYC PPP4R3B GNL3L MYNN TULP4 MCFD2 DNASE1L1 PTPRG SOX11 RORA CCP110 ABCG1 ETHE1 PBXIP1
SLC2A3 ADCY1 HMGA2 BMI1 TAB3 RAB5A ZNF441 RNF34 CD55 SSH2 CBX7 TTPAL GTSF1 BRWD1 RAB4A MOB3A RAB40B NR2F2 PCDH9 DKK1 THSD4 SEC11A SLC25A25 SLC7A2 RAB10
DSTN ATAD2 ZNF655 MASP1 CNTN1 RBM39 MBNL1 LATS2 ATP8B1 QDPR H3-3B CDK19 IFNAR2 FBXW7 NIN CAMTA1 GLCCI1 SELENOI HNRNPA2B1 FYTTD1 CLEC2D MARK3 SCRN3 TARDBP STAT3
RELL1 FCF1 SEC23B KCTD12 TEAD1 YOD1 SYNRG ACVR2B DLAT PPP1R9A SPRING1 INPP5D SLC7A6 SMAP2 CEP97 EPB41L5 C22orf39 GPR107 LRRC8A ETS1 BTRC PTGES3 PRRG1 NOG ATP6V1H
PELI1 HNRNPH2 KLHL3 ZBTB34 NR6A1 KAT6A SRSF11 PLAT TMSB4X PAQR7 ADD3 SEMA4D AL135905.2 SKI ERGIC1 LGI1 TNPO1 PCDHA2 CERK PDLIM5 PCP4 VAMP4 ZNF146 GREB1L SLFN5
COX15 ECT2 GSE1 API5 GALNT1 UBR4 CCDC186 ANKRD29 CACNA1E PPIG PCDHA9 ENPP5 MTRF1L DNM1L NKIRAS1 DHX9 BACH2 EWSR1 RPL22 CEND1
